# actin cytoskeleton organization

Organism: Homo sapiens
Source: miEAA, miRPathDB GO Biological process mature

microRNAs (37):
- hsa-miR-1-3p
- hsa-miR-124-3p
- hsa-miR-125a-5p
- hsa-miR-126-3p
- hsa-miR-130a-3p
- hsa-miR-133a-3p
- hsa-miR-133b
- hsa-miR-135a-5p
- hsa-miR-144-5p
- hsa-miR-145-5p
- hsa-miR-146a-5p
- hsa-miR-155-5p
- hsa-miR-17-5p
- hsa-miR-184
- hsa-miR-185-5p
- hsa-miR-18a-5p
- hsa-miR-199a-5p
- hsa-miR-200b-3p
- hsa-miR-200c-3p
- hsa-miR-205-5p
- hsa-miR-206
- hsa-miR-20a-5p
- hsa-miR-21-5p
- hsa-miR-218-5p
- hsa-miR-221-3p
- hsa-miR-223-3p
- hsa-miR-27a-3p
- hsa-miR-30c-5p
- hsa-miR-34a-5p
- hsa-miR-429
- hsa-miR-483-3p
- hsa-miR-497-5p
- hsa-miR-5188
- hsa-miR-663a
- hsa-miR-6881-5p
- hsa-miR-9-5p
- hsa-miR-96-5p
